Organism: Homo sapiens
Source: GenCC gene-disease validity submissions

Genes (1):
- DZIP1 (DAZ interacting zinc finger protein 1): limited (autosomal recessive, Labcorp Genetics (formerly Invitae)) PMID:32051257

Disease: spermatogenic failure 47
Identifier: MONDO:0030844
